hsa-miR-4791
Homo sapiens, Harmonizome dataset TargetScan Predicted Nonconserved microRNA Targets

Link: http://www.targetscan.org/cgi-bin/targetscan/vert_70/targetscan.cgi?mirg=hsa-miR-4791
Set type: microRNA
Association: target gene-microRNA associations predicted using nonconserved miRNA seed sequences
Measurement: association by computational motif search

Genes (276):
EMP1, FCRL1, CRIPT, MAST4, CASD1, FNDC1, ARHGAP19, TCAIM, FRAS1, TMEM161B, MBL2, SMCO1, NT5E, ADGRE3, FGL1, ITGA2, FTO, ZDHHC2, RCBTB1, C1GALT1C1, ZNF284, SCN1A, KLRF1, SLC41A2, PTGFRN,
COL6A1, NRG3, ALAS1, GCH1, CD1E, SLC4A10, CHRM5, PIP4K2B, SETD6, IQGAP2, CDKL2, LAMP3, NLRC3, LRRN4CL, TBCK, MYLIP, TRAF5, KCNQ5, MOSPD2, CYP24A1, ENO4, ZNF140, ZSCAN22, CENPH, SLC25A40,
EHBP1, DIAPH3, F2R, GLS2, SPRY3, ATL3, M1AP, ADGRF3, OSGIN2, CCR2, GDF10, RABGAP1L, AGK, RMND5A, RLIG1, CADPS, OLR1, UBE2B, HS2ST1, DEF6, UBASH3A, SHC1, CETN2, ADAMTS19, SLC25A21,
FAM3A, AMACR, MSANTD3-TMEFF1, USH2A, ZMYM3, GPX5, CTAGE1, HEYL, TMEFF1, DHFR, ATP10D, EDIL3, TSTD2, RP2, EIF3A, IL11, RETSAT, KIAA0319, TRPC5, STARD3NL, TTC3, KRTAP5-6, MAP2K1, GRAMD1C, EFEMP1,
KANK2, MYH11, TRIM22, FYB2, SLITRK1, ZNF197, ARID1B, MMP1, SLC25A46, SLC6A16, SIGMAR1, ATOSA, SPEF2, PRR5L, NFASC, HABP2, FAM149B1, PATL2, EPYC, VTCN1, THAP6, MAN1A1, MED1, ZNF502, TRIM10,
ZNF460, ERLIN2, FMNL2, LGALS8, TOR1B, STAM2, SANBR, ZNF585A, TENM2, SLC11A2, CYP2U1, S1PR1, ZNF585B, DAPK2, DKK3, CBX3, ATP5MF, NME5, PSMC2, OPALIN, CIP2A, G2E3, HOXD13, SMIM19, CCDC102B,
MALT1, CNST, NUFIP1, PGCKA1, RORC, SAA2, TAF2, SEC22B, PLEKHA5, MIMS2, PASD1, DPY19L1, CEP44, DHTKD1, TRMT6, REST, AASS, GPR37, MTCL3, ACSL4, SCARA3, ZDBF2, LSM1, KIAA0408, KCTD16,
APH1B, TSFM, MBTPS2, UBL3, RBFOX1, FBXL17, NUTM2G, SLITRK3, CCP110, PGM2L1, PRIM2, TMEM139, MIR9-1HG, TMEM186, RANBP6, CD55, CLRN1, PTCHD4, ZDHHC23, ZBTB33, PPIE, TMEM38B, LITAF, H2AZ1, SPTLC1,
TGFB2, DNASE2, TPM4, SLCO1B1, KLHL15, AMY2B, COG5, SP100, NPAT, C1orf216, SLC7A2, EPO, COQ5, ICE1, CARD6, PRKG2, ERP27, CYP1A1, GPBP1L1, STK17B, LOXHD1, NOTCH2, MAP3K7CL, MGA, PLIN3,
YPEL4, DCBLD2, CDPF1, DLD, PGGT1B, HLA-DQA2, EPM2A, PPP1R15B, ZNF571, F5, PRR23A, ADAM10, CCDC73, SLC41A1, HLA-DQA1, SEMA4B, DCTN4, SEPTIN8, FNBP4, TRIAP1, ELK4, TRIM26, DIDO1, PPP1R11, UBE4A,
MID1, EAPP, CHML, TMEM97, ADH5, ZNF202, CEP128, ZNF707, SUSD4, LZTFL1, CAND1, CABIN1, DPP8, SYTL5, TNPO1, NAA30, FAM222B, ZNF544, STXBP4, JPH3, SNX24, IRF8, STAC, FOXO3, G6PC2,
TMEM243
